microRNA set: protoporphyrinogen IX metabolic process (GO:0046501)
Species: Homo sapiens
Database: miEAA, GO Annotations indirect mature

microRNAs (14):
- hsa-miR-124-3p
- hsa-miR-1301-3p
- hsa-miR-16-5p
- hsa-miR-25-3p
- hsa-miR-25-5p
- hsa-miR-377-5p
- hsa-miR-4537
- hsa-miR-455-3p
- hsa-miR-4668-5p
- hsa-miR-6086
- hsa-miR-6499-3p
- hsa-miR-6516-5p
- hsa-miR-658
- hsa-miR-6812-3p
